mucopolysaccharidosis IX
Rattus norvegicus, Rat Genome Database disease ontology annotations

A mucopolysaccharidosis characterized by a deficiency in hyaluronidase.

Identifier: DOID:0050809
Synonyms: DEFICIENCY OF HYALURONOGLUCOSAMINIDASE; hyaluronidase deficiency; MPS9; MPS IX; mucopolysaccharidosis type IX
Parent terms: is a mucopolysaccharidosis
Evidence codes: ISO sequence orthology; ISS sequence or structural similarity

Genes annotated directly (1):
- Hyal1 (hyaluronidase 1): ISO from CTD; ISO from OMIM; ISO from ClinVar PMID:10339581; 1 more
